# acireductone dioxygenase (Ni2+-requiring) activity

Organism: Drosophila melanogaster
Source: Gene Ontology annotations
Aspect: molecular function
Evidence codes: IEA electronic annotation; ISS sequence or structural similarity

Catalysis of the reaction: 1,2-dihydroxy-5-(methylthio)pent-1-en-3-one + O2 = 3-(methylthio)propanoate + CO + formate.

Genes annotated directly (1):
- Adi1 (Acireductone dioxygenase 1): enables, IEA; ISS

Identifier: GO:0010308
Parent terms: is a oxidoreductase activity, acting on single donors with incorporation of molecular oxygen, incorporation of two atoms of oxygen
